# Thrombocytopenia

Organism: Homo sapiens
Source: Enrichr library Jensen DISEASES
Set type: genes associated with a disease
Resource: http://diseases.jensenlab.org/

Genes (95):
- ADAMTS13 (ADAM metallopeptidase with thrombospondin type 1 motif 13)
- ALB (albumin)
- ANKRD26 (ankyrin repeat domain 26)
- ANPEP (alanyl aminopeptidase, membrane)
- APOH (apolipoprotein H)
- B2M (beta-2-microglobulin)
- B4DTY9
- BHLHE22 (basic helix-loop-helix family member e22)
- C3 (complement C3)
- CD109 (CD109 molecule)
- CD19 (CD19 molecule)
- CD2 (CD2 molecule)
- CD33 (CD33 molecule)
- CD34 (CD34 molecule)
- CD4 (CD4 molecule)
- CD40LG (CD40 ligand)
- CD46 (CD46 molecule)
- CD5 (CD5 molecule)
- CD52 (CD52 molecule)
- CD79A (CD79a molecule)
- CD8A (CD8 subunit alpha)
- CFH (complement factor H)
- CFI (complement factor I)
- CRP (C-reactive protein)
- CSF2 (colony stimulating factor 2)
- CSF3 (colony stimulating factor 3)
- DDX41 (DEAD-box helicase 41)
- DGKE (diacylglycerol kinase epsilon)
- DLL1 (delta like canonical Notch ligand 1)
- EPO (erythropoietin)
- ERBB2 (erb-b2 receptor tyrosine kinase 2)
- F2 (coagulation factor II, thrombin)
- F3 (coagulation factor III, tissue factor)
- F7 (coagulation factor VII)
- F8 (coagulation factor VIII)
- FCGR2A (Fc gamma receptor IIa)
- FCGR3A (Fc gamma receptor IIIa)
- FCGR3B (Fc gamma receptor IIIb)
- FOXG1 (forkhead box G1)
- GATA1 (GATA binding protein 1)
- GBA1 (glucosylceramidase beta 1)
- GP1BA (glycoprotein Ib platelet subunit alpha)
- GP1BB (glycoprotein Ib platelet subunit beta)
- GP6 (glycoprotein VI platelet)
- GP9 (glycoprotein IX platelet)
- HP (haptoglobin)
- HPSE2 (heparanase 2 (inactive))
- IFNA1 (interferon alpha 1)
- IFNA2 (interferon alpha 2)
- IL10 (interleukin 10)
- IL11 (interleukin 11)
- IL2 (interleukin 2)
- IL3 (interleukin 3)
- IL31RA (interleukin 31 receptor A)
- IL6 (interleukin 6)
- ITGA2 (integrin subunit alpha 2)
- ITGA2B (integrin subunit alpha 2b)
- ITGB3 (integrin subunit beta 3)
- JAK1 (Janus kinase 1)
- KIT (KIT proto-oncogene, receptor tyrosine kinase)
- KITLG (KIT ligand)
- MPL (MPL proto-oncogene, thrombopoietin receptor)
- MTOR (mechanistic target of rapamycin kinase)
- MYH9 (myosin heavy chain 9)
- NAAA (N-acylethanolamine acid amidase)
- NBEAL2 (neurobeachin like 2)
- NCAM1 (neural cell adhesion molecule 1)
- NFE2 (nuclear factor, erythroid 2)
- PF4 (platelet factor 4)
- PLG (plasminogen)
- POU2F3 (POU class 2 homeobox 3)
- PPBP (pro-platelet basic protein)
- PTS (6-pyruvoyltetrahydropterin synthase)
- RBM8A (RNA binding motif protein 8A)
- RHCE (Rh blood group CcEe antigens)
- RHD (Rh blood group D antigen)
- RUNX1 (RUNX family transcription factor 1)
- SELP (selectin P)
- SERPINC1 (serpin family C member 1)
- SLFN14 (schlafen family member 14)
- ST8SIA2 (ST8 alpha-N-acetyl-neuraminide alpha-2,8-sialyltransferase 2)
- STX2 (syntaxin 2)
- TET2 (tet methylcytosine dioxygenase 2)
- THBD (thrombomodulin)
- THPO (thrombopoietin)
- TNF (tumor necrosis factor)
- TOP1 (DNA topoisomerase I)
- TP53 (tumor protein p53)
- TRIM37 (tripartite motif containing 37)
- TUBB1 (tubulin beta 1 class VI)
- VEGFA (vascular endothelial growth factor A)
- VWF (von Willebrand factor)
- WAS (WASP actin nucleation promoting factor)
- WDTC1 (WD and tetratricopeptide repeats 1)
- ZFPM1 (zinc finger protein, FOG family member 1)
